transcription by RNA polymerase I
Mus musculus, miEAA, miRPathDB GO Biological process mature

microRNAs (12):
mmu-miR-449c-5p, mmu-miR-532-5p, mmu-miR-34c-5p, mmu-miR-449b, mmu-miR-23b-3p, mmu-miR-135a-5p, mmu-miR-449a-5p, mmu-miR-23a-3p, mmu-miR-582-5p, mmu-miR-135b-5p, mmu-miR-511-5p, mmu-miR-34a-5p
